# GOMF_METAL_CATION_PROTON_ANTIPORTER_ACTIVITY

Organism: Homo sapiens
Source: MSigDB 2026.2.Hs, GO molecular function

metal cation:proton antiporter activity

Members (27):
- CHP1 (calcineurin like EF-hand protein 1)
- GHITM (growth hormone inducible transmembrane protein)
- LETM1 (leucine zipper and EF-hand containing transmembrane protein 1)
- SLC11A1 (solute carrier family 11 member 1)
- SLC17A6 (solute carrier family 17 member 6)
- SLC17A7 (solute carrier family 17 member 7)
- SLC30A1 (solute carrier family 30 member 1)
- SLC30A2 (solute carrier family 30 member 2)
- SLC30A5 (solute carrier family 30 member 5)
- SLC30A8 (solute carrier family 30 member 8)
- SLC30A9 (solute carrier family 30 member 9)
- SLC38A3 (solute carrier family 38 member 3)
- SLC38A5 (solute carrier family 38 member 5)
- SLC9A1 (solute carrier family 9 member A1)
- SLC9A2 (solute carrier family 9 member A2)
- SLC9A3 (solute carrier family 9 member A3)
- SLC9A4 (solute carrier family 9 member A4)
- SLC9A5 (solute carrier family 9 member A5)
- SLC9A6 (solute carrier family 9 member A6)
- SLC9A7 (solute carrier family 9 member A7)
- SLC9A8 (solute carrier family 9 member A8)
- SLC9A9 (solute carrier family 9 member A9)
- SLC9B1 (solute carrier family 9 member B1)
- SLC9B2 (solute carrier family 9 member B2)
- SLC9C1 (solute carrier family 9 member C1)
- SLC9C2 (solute carrier family 9 member C2 (putative))
- SLC9D1 (solute carrier family 9 member D1)

Exact source: GO:0051139
